# PRRX2

Organism: Homo sapiens
Source: Harmonizome dataset JASPAR Predicted Human Transcription Factor Targets 2025
Set type: transcription factor
Association: target gene-transcription factor associations predicted using known transcription factor binding site motifs
Measurement: association by computational motif search

paired related homeobox 2. The DNA-associated protein encoded by this gene is a member of the paired family of homeobox proteins. Expression is localized to proliferating fetal fibroblasts and the developing dermal layer, with downregulated expression in adult skin. Increases in expression of this gene during fetal but not adult wound healing suggest a possible role in mechanisms that control mammalian dermal regeneration and prevent formation of scar response to wounding. The expression patterns provide evidence consistent with a role in fetal skin development and a possible role in cellular proliferation. [provided by RefSeq, Jul 2008] (NCBI Entrez Gene Database, 51450)

Genes (1779):
AKAP17A, H4C15, OPN1MW3, OR4K17, PRR20E, COPS2, LIPI, TAAR8, H3C7, SCPPPQ1, PP2D1, ITGA10, API5, CD200R1, TUSC3, OR4K5, TRAFD1, OR5AL1, CPA4, GPR141, DOT1L, EVI5, DDI2, ZFAND2B, OR8H2,
KIF2B, SLC15A5, OR2L5, SLC5A12, ZNF117, ERV3-1, CCDC172, KLB, CD163, FCRLB, CYP7A1, YY2, GRID2, OMD, OR4Q3, TRIM6-TRIM34, STX19, OR1Q1, HTR3E, CST8, ETFRF1, SPRYD4, FGF12, CMKLR2, WDR76,
HECA, SMARCAD1, OR8U1, CPNE2, OR2L13, ZNF519, SRI, PDE8B, OR10K2, PMF1-BGLAP, KIAA0408, MYH15, FABP9, RBM33-DT, ELMOD1, OR10AG1, OR4K14, PSMA7, DDX60L, NPVF, OR5AR1, GABRA1, IGSF5, OR4N2, ACSS3,
CHGA, HYAL4, ARHGEF26, OR10R2, SNRPN, EPYC, SLC26A3, PGC, CTAGE8, ERMN, OR1L4, DORIP1, TDRD15, OR5AC2, CDC14A, VWA2, PRR23D2, ABCA10, OR6N1, H2BC4, MAGT1, MAGOHB, OR5D18, CXCL10, KCTD6,
OR5D16, USP43, SAMD9, DLC1, TRIML2, LYPLAL1, OR4E2, METAP2, ZMPSTE24, MRPL48, OR10K1, PDK4, DEFB130A, GOLGA1, SMTN, DNAI7, DTHD1, DUSP28, MFAP1, SLC38A1, ETNK1, MINDY2, UBA3, MEF2C, OR8S1,
MS4A1, CPA5, FAABTP, RFPL4AL1, GOLGA8N, NME9, NIPSNAP3A, GMNC, RIPOR1, MPV17L, ASB11, CTR9, FCER1A, ETFBKMT, ABCB1, ZRANB1, IMMP1L, MYH1, CUBN, RNLS, FRMPD4, DEFB114, OR5L2, RRAGB, PRPSAP2,
SOSTDC1, ANKUB1, UBN2, DEFB130B, TAS2R10, ZNF784, OR4C6, ALG10B, SLC25A46, ENTHD1, CLEC17A, L3MBTL1, DEFB107B, ZNF664, ATP12A, LYG2, SEMA4B, OR10G8, DUXB, TMEM225B, CATSPERB, ADH7, COL28A1, RRH, FABP2,
ZNF728, RGS1, KRTAP22-2, MMP12, ZC3HAV1, OR2G6, GPR87, SFTA2, POLR1A, HRNR, GFRA1, TRPA1, NKAPD1, GTPBP1, CCDC152, OR52A1, SLCO1B1, PFKM, OTOL1, MALRD1, ADAM20, DBR1, PMEL, CLEC7A, SPTA1,
TAX1BP1, KLHL41, INVS, TRIM49D2, DEFB105A, DMXL1, GYS2, ARTN, OR52N4, VCX3B, SLC13A1, AGPAT5, IFNE, NEO1, GPR21, ZCCHC13, NEBL, GRWD1, CYLC2, TM4SF4, GPHRA, DYRK1A, DSCAM, SEMA3C, NAALAD2,
MYPN, EYS, OR2M3, OR2L8, ST8SIA5, MIURF, SPATA9, ATXN7L3B, RBM27, OR6C6, OR6C2, SCN3A, OR8G1, CCDC175, UPF1, PCDHB6, OR2J3, PRAMEF9, CDK10, PSMC2, OR4N5, DCTN3, IFT88, FMN2, TMEM156,
RBMXL2, RFPL1, MYH8, NRXN1, CFAP126, TMPRSS11F, ANKEF1, PNKD, NUP214, OR14L1, GNL3, MAGED4, TATDN2, ARHGEF7, LRRC39, ZMAT4, FNDC7, OR5L1, CLCN5, ZBBX, PITRM1, LRRC70, RFPL4A, CACNG8, TRIP4,
PCLAF, SALL4, LHX8, OR4F17, SPRY1, GJE1, MIPEP, LUZP2, FAM47E-STBD1, VPS72, OR13G1, OR6Y1, CAPN7, FYCO1, IGSF6, TRIM64, PTP4A1, APBB1IP, GSTA1, GSTA2, FOXC2, LGALS9C, LRRN3, PEX7, FGL1,
MSR1, METTL2B, TNPO1, IQCJ, TRAPPC3L, TSPAN6, CNTNAP2, ZFHX4, CD200R1L, H4C7, GPA33, CRYAB, BRINP2, OR9K2, LRRC69, UFM1, SLC35G1, OR10A3, TMED7-TICAM2, TBL1X, OCLN, OR10G3, GABRG1, IL38, HLA-DQB2,
NDEL1, C6orf89, SCYL2, COL14A1, OR4K2, TSPAN19, LRRIQ1, BUB1B-PAK6, RNASE9, GNG11, MTR, OR8K1, HECTD2, GOLGA8T, GOLGA8H, GOLGA8J, FKBP14, OR2L3, ZFP37, ZBTB8A, BAZ1A, ZNF536, OR4L1, ERMP1, STRADB,
LYRM7, TMEM126A, PLN, OR56B2, TSPAN33, PM20D2, SLC22A7, OR2AP1, MAPRE2, OR5I1, GYPE, IGSF23, CSNK2A2IP, PSKH2, SAYSD1, RNF133, OR4S2, EHF, KRTAP21-2, CCDC54, ZNF596, GFRAL, SZT2, MED8, ZNF124,
MFN1, CR2, GNAO1, KRT24, TPBG, DEFB110, ALG13, ZNF737, LY86, OR9I1, APOOL, CLDN12, LPAR4, CASP10, DMAC1, OR8B3, HLA-DMB, CREB5, FMO4, DLAT, PCDHA10, SCHIP1, ABCA9, SLC9A4, CRB1,
CENPF, C8B, MPG, EIF4H, SMC4, ZNF681, SLC11A2, KRT23, RASSF6, SLC24A4, PCDHGB3, COPS3, TMPRSS11D, TAS2R39, LURAP1L, MACC1, AGR3, POSTN, ITFG1, FCGR1A, ITPRID1, CTNNB1, MRNIP, OAZ3, WFDC11,
TFEC, CNOT2, PCYOX1, PM20D1, SUGCT, POP5, KRTAP2-2, ERCC1, TMEM176B, OR5H6, OR7A5, OR7C1, MYL7, ASMT, CD300E, PTPRC, IL17F, CETN3, SMU1, CERKL, GLMN, HEY2, LACTB2, ABRACL, VDAC2,
VLDLR, CEACAM21, SEPTIN14, WDR41, S1PR1, RB1CC1, OR4N4, TRIM49C, GDA, ZNF585A, PREX2, NME5, CASP4, GLRB, FUNDC2, SPDYE8, CYLD, TMPRSS11A, OR2G3, ELP4, OR6K6, KRTAP15-1, UGT1A5, TAS2R9, PRKG1,
PRAMEF26, SMARCA4, ROCK2, DEFB112, OR5M3, OTP, FMO3, DDIAS, SPRR2E, CRYBG1, EIF4EBP2, C3AR1, RAPGEF3, RFTN2, ADH6, CSGALNACT2, IMPG1, OSTN, OR4P4, NECTIN3, NPFFR2, HAO1, ZBED1, PCDHGA9, ADAMTS19,
B4GALNT2, PTPRZ1, TRIM74, OR2A1, TRIM40, KRTAP4-4, CD83, THSD1, PIH1D2, MYH4, INPP4A, NNT, DAND5, SPINT4, OR13D1, ANO5, APOH, OR2M2, HSD17B12, AP1AR, OR2T33, NDST4, CCR2, SLAMF7, DTNA,
PLCL2, ANGPTL3, PCDHA6, TIPARP, ZNF417, JAM3, HFE, GLIS3, UGT2A2, STK31, OR2A14, CLRN3, TUBB6, ASB15, JAGN1, UBE2E3, PDHX, IFIT1, H2BN1, EHHADH, CACYBP, TAS2R3, WDTC1, TMEM167B, DPPA4,
MSS51, PAGE5, COQ10B, HOOK3, SOAT1, OR6C3, FOXN3, CD1E, BDH1, MPP2, PRMT1, EFCAB3, PLXNA4, RTTN, TSPAN13, ITGA1, PELO, OR6C65, SCGB2A2, ZNF789, KLRF1, GABRR3, MARCKS, SEH1L, RAD54L,
TBC1D13, SPAST, ARHGAP24, TMEM244, COX7A2L, PRODH2, TFAP2D, GEMIN8, PHF24, TRIM51G, INSL5, CCL18, BMP4, NAXE, NEDD1, GNAT3, FAM47C, AGR2, TEX50, PCDHGA2, MRPL50, KRTAP4-9, LOC100996750, BTNL2, H2AC11,
DEPTOR, GOLGA8B, TMPRSS4, RAB11A, KCNJ16, OR4C15, MID2, UGT3A1, HNRNPM, KCNMB3, PHF3, TMC1, TMPRSS11B, ICE1, PCDHA1, LRRC37A2, ATXN3L, WDR3, POT1, GP6, GPR160, OR56B4, P2RY12, CDY1, CDY2A,
PRAMEF14, PCCB, ACRV1, DEFB113, OR13C5, CISD1, MRPL3, MAF1, RPS24, RNF10, IFI35, LEAP2, RBM14-RBM4, HSD17B11, FASLG, TVP23C-CDRT4, TOX4, AICDA, TMEM52B, GTF2H2C, OTX1, AOC2, SACS, OR13C2, BPHL,
ARL4D, AMBN, EOMES, FZD2, FCGRT, CADPS2, GLIPR1L2, CFI, RPS23, CPAMD8, SUMF1, GABPA, RNF185, C1QTNF1, KHDC4, MNAT1, PPM1B, SRFBP1, COPS4, IL18RAP, CFAP299, DRD3, TPCN1, DRC10, CCL25,
P2RY8, ATP10B, SLC25A24, FKBP7, ACSM2A, PLSCR3, RAB25, CRB3, CCDC144A, KLC3, TANK, GTF2IRD1, OR7D4, ARL8B, CPM, DSG2, APH1B, RPL36, CYP3A7-CYP3A51P, VCL, NFATC2IP, SLC39A12, CLDN18, PPM1A, LCE3C,
CDH19, SCO1, OR8H3, GRIA1, SAMD9L, DLX1, CHCHD2, CDKL4, CSN1S1, DUSP12, CXXC4, TAAR9, TRPM8, IFNAR1, SLCO1B3, ASB4, VANGL2, HESX1, REPIN1, STAM, UNCX, CLPSL1, DBF4B, NDNF, ASB14,
SSU72L6, ILDR2, MAEL, SERPINC1, FAM216B, RMDN2, OR4M2B, TDRKH, FAM240B, CRYGS, WDCP, OR5T3, RNASEL, LEKR1, PCDHGA3, FANCC, FAM240A, AGBL5, TUT7, EED, CHD1L, PIN4, GPR52, TPX2, OR2L2,
SULT1E1, OR13C4, IMP4, ITGAV, FAM204A, HTN3, CASP1, COL4A6, COL4A5, AP5M1, GGA1, SLC38A9, HLA-DOB, FERMT3, ZNF879, ELK4, GPRC6A, PRKG2, GUCY2D, UGT1A3, CCNG1, GJA8, PTPRQ, OR7C2, POLR1B,
OR1C1, ZSCAN30, POLM, LCE1F, STARD3NL, NDUFA8, CRISP2, REXO2, CLDN14, GLYATL3, ERC2, TNFAIP3, GIMAP2, IL15, MSRB3, CDC42EP3, POLR3F, SPINK14, GZMH, ANO3, BMP10, NOX3, GNG12, SPATA13, RNF125,
METTL2A, RNASE7, VSIG2, TYRO3, UGT1A4, PRKCH, OR14J1, GSTA5, PCGF6, NKAPL, DNM3, CHIC1, PRR27, ADAD1, SIN3A, ZBED3, GABRG2, SNX12, KCNJ2, OR2T11, OR5F1, ZNF195, B3GNT4, AK5, GNE,
DEFB103A, OOSP1, THADA, PALMD, KLRC1, FETUB, PPP1R9B, SNX24, GCG, NIT1, PFDN2, MRFAP1L1, CSDC2, ZNF410, ADAM2, TMPO, ECM2, PARP1, ERMARD, IL17RD, LAMA4, DPP6, DYNLT2, TRIM22, NBPF19,
ALMS1, FLG2, S100G, OR2D3, TOR1AIP1, OR9Q2, PLXNC1, FPR1, ESM1, ZKSCAN3, SLITRK5, EMB, FSTL5, LDB2, LRRTM3, PCDHGA7, DEFB119, OPN5, BRD3OS, PRSS56, HGD, NFATC4, XPOT, USP18, PPP1R36,
IL33, BLK, GLYAT, DCBLD1, OR11H7, MYRFL, GMNN, APBB2, PAG1, ZNF670, SELENOI, CCL15, TRIM48, FAM221A, MOCS2, TCIM, CR1, ZNF267, MSL3B, OR5D3, MRPL9, SHLD1, WFDC10A, OVCH2, NAPG,
GJA9, CYRIA, RPL4, HDAC1, ACAD10, CDC73, IDO2, MTFP1, TRPC1, GLIPR1, CABS1, TAS2R7, SLC25A5, PTHLH, PROSER1, NPAT, SS18L2, KLHL28, OSBPL9, CDK5RAP3, ATM, EVA1A, NANS, MANBAL, DHRS9,
DDX27, TRIM13, RYR1, RPS8, PCDH10, OR13A1, RBMX, OR4N4C, KIAA1586, CENPVL1, STS, HMSD, PCDHB14, PROP1, TGFB1I1, FAM177B, TCERG1, COX6C, PAMR1, BCAS2, MRO, PCDHA5, MSX2, TMEM218, IL31RA,
MYOT, SPATA6L, KMT5C, IQCB1, NUDCD1, DMAP1, BCAP29, SLC2A2, XKR9, LDHB, CD2AP, BCAS4, NUP133, ADAMTS13, VAPB, SLITRK4, PITPNC1, CELA2B, MANEA, TMEM165, UQCRHL, PYROXD1, RBL1, SMIM18, IL12B,
WNT5B, PIGB, ARID1B, SLMAP, TRIM51, DHX30, AIMP1, HSPB3, ZNF738, OR14A2, EIF4G1, ZNF559, TPTE, OR10H4, LITAFD, NPIPB11, ACSM4, OR8J3, DCD, OR8I2, SLC35F4, RPTN, TCEANC, HLA-B, MC2R,
ASPN, CCZ1B, FUT2, FBXO45, ZNF677, NEUROD6, CPLX4, FOLR2, ZNF107, CORT, ABCC9, MBNL1, LCMT1, KRTAP6-2, PAPOLG, HJV, FANCB, MOSPD2, RTRAF, LINC02610, PI3, CTNNA3, USP53, ATG10, DNASE2B,
HERC5, RNASE12, NR3C1, CAV2, DCTN6, LCOR, OR6M1, CCDC196, ZNF235, MPZL3, CDC42SE2, FOXO4, PLGLB2, IFNG, KLRC2, COX15, SORBS2, BPIFB6, NMUR2, COLEC10, PABPC5, PBRM1, DTD1, SETD1B, RHOF,
RTL8C, OR4D10, SDC2, OR1L6, PTX3, RSPH14, LMNTD1, TRIM50, FAM47B, NSG1, ASB12, STAC, SQOR, RUBCNL, KRTAP22-1, H2AP, NR2F2, BCS1L, CFHR3, GABRR2, CACNA1D, MON1B, ICOS, ACY1, GLRX2,
OR1B1, BPIFC, TNNC1, CTLA4, KRTAP4-8, OR2T12, OR6C68, GORAB, CCDC7, PLGLB1, ZNF396, TAS2R16, IL5, TMLHE, DHDH, SULT1B1, H3-3A, TSLIG3B, WFDC3, OR5T1, SEC24C, DNTTIP1, SCG3, AGXT, BDNF,
INPP1, KCTD20, PXT1, PIGT, MUC3B, ANKS1A, TAF11, DNAJB4, ABCA6, CEP41, EPC2, PCDHB3, XIRP2, PCDHA11, PCDHGA12, LPGAT1, TRDN, OR2T8, A4GNT, PRPS1L1, SPATA7, MYO1A, RASSF3, VPS26A, TSGA13,
NSMCE1, CDC37L1, LRIT3, PPIG, OR4Q2, FBN2, TBX5, FBXO38, AFF1, HSD3B2, MTG1, OR51T1, GSPT2, TOGARAM2, PIK3C3, DPY19L4, FDCSP, AAR2, GALNT18, RCC1, MARCHF2, ZCCHC8, HTR3B, RARS1, ANTXRL,
MROH2B, KLHL15, TM9SF4, SLC26A2, CHURC1-FNTB, EPB41L1, ZFP30, SYNGAP1, PLEKHF2, EPGN, SP140, OR52P1, FBXO36, OR5M1, RWDD2A, ZC3HC1, NUDT19, TSHZ1, UPK1B, PLCL1, SYNM, HSFY1, FCRL5, PBOV1, FTCDNL1,
DCAF8L2, HTR4, RAVER2, HEPACAM2, CA1, SLC16A9, RSPH4A, OR12D2, DNAJC8, GALNT5, TNFSF15, IFT22, IL33R, IL18R1, AP1M1, RALGAPB, OR14C36, PRRC2C, ATP13A5, WDR11, B4GALT3, TCP11X2, IQCF1, PTN, FABP12,
COBLL1, DCN, ZFP69, CMTR1, OR2J1, MTMR9, SYK, IL9, TYR, PRP4K, HYDIN, B3GALT5, DOK5, LRIF1, HSD17B2, TAF7, MRGPRX3, AKAP1, ANKRD44, COL5A2, TLCD4, SNCAIP, PLA1A, MORC1, LIX1L,
RPS6KB1, TUBD1, OR52J3, DEFB109B, OR51F1, FKTN, OR8A1, SNTG1, LMO1, H3C13, SCFD1, PSMA4, SDCBP, ANKRD33, CT83, TRMU, CRYGC, SMR3B, SNRNP70, ZCRB1, TENT2, BTN3A3, KLHL12, IL18, ZNF445,
ADAM28, SHROOM3, TMEM53, LTBP4, SATB2, FCRLA, HHAT, ZNF551, MNS1, SLC25A44, PLIN4, SPSB1, STIL, CNOT8, ALDH1B1, LSM6, IL36RN, ZNF292, TECTB, HINT3, RBBP5, STRIT1, NPIPB7, MAP3K19, CNGA3,
GAPT, CYLC1, PKD2L2, ZMIZ2, AK9, OR10G9, ADH5, KLRK1, MRPS35, NEUROD1, UFL1, ENPP4, NUP155, DYNC2H1, AKR1C1, TARP, SWT1, ADPRM, PLEKHA6, OR2B2, OR10Z1, CMSS1, SOCS4, PANK1, KRTAP20-2,
EXOSC10, ZNF91, NUP107, SLC27A2, ADGRL2, SRD5A3, PSMB1, LRRC19, POLN, JAK2, ZNF708, THEMIS, HAUS3, CD40LG, MRPL58, SEMA6A, CFAP36, BPIFA3, PKN2, ISOC1, OCRL, HBZ, ARHGAP33, CHAMP1, ZFP2,
GASK1A, ZPBP, MAP3K11, TBK1, ACY3, EIF5, MED7, SLC22A14, CTC1, SLC14A1, PFAS, SGPP2, GUCA1C, DIDO1, FDX1, ESR2, SIDT1, SERPINB8, ROS1, HOXA4, ANKRD55, MAT2B, AMER3, KRTAP13-4, CFAP65,
SEC61A1, ARMCX3, ST8SIA2, PTPN11, LMO3, MEPE, NWD1, TRNAU1AP, SGMS2, SNX7, PCDHGA10, ZNF770, PHKA1, RBBP6, CAPN11, IBSP, DAPK1, TMPRSS15, TRPC7, OTOR, TAFA4, PATE4, MTUS2, NDUFAF5, TMC5,
CSRP3, INO80B, VN1R5, GCM1, SMPDL3A, PAK4, IL17B, OR5A2, RBM46, TNRC18, NCAM1, SERPING1, OSTC, KLF7, ALOX15B, UBR3, PBX1, NPIPA5, OR51L1, OR2A7, CBLN2, ATG7, CYP2C8, LECT2, STAT2,
TFAP2B, CNGB3, VPS45, TGM5, PCDHA7, UTS2, TDO2, IMMT, SUMO4, TRMT11, GLRX5, ATOH1, PPP4R4, MMP1, OR52B6, CPHXL, OR1L3, PROX1, RPAIN, OR4K13, LY6G6F, IRAK2, TMEM144, PLAAT2, ALDH1A1,
MRRF, RADX, FBXL15, HEPH, DIMT1, CEP97, IPO11, ATP6V0E1, SLC22A10, HIF1AN, PLPPR5, IFT54, EQTN, FPGT-TNNI3K, DNAJC12, LGALS3, ANKFN1, MTIF2, LARS2, SRPK2, RIPK2, DPH2, CCDC178, MS4A2, ATL1,
DEGS1, PHF11, CFH, JMY, CFAP54, C1S, LARP4, UFC1, DMGDH, ENPEP, OR52H1, PLCXD3, SGSM1, NUP205, ARHGEF33, PIP5K1A, ANKRD42-DT, MYCN, TRAK2, TEK, IL2, NSRP1, METTL25, BTLA, VMA21,
PIK3C2G, IL12RB2, PCDHB11, MGAT4C, ZNF674, WASF2, FZD6, ROBO2, CDK7, SMC6, SPAM1, DTX4, DKK2, KNSTRN, RAB43, NLRP1, HOXA2, OR11H4, SSU72L3, CHCHD1, UBE2NL, FSHR, GP2, KCTD5, GABRA2,
IFNW1, UPRT, IL1RAPL2, KLRC4-KLRK1, TRIM77, RAB3C, H2AC4, OR5K3, CYTIP, AGAP4, FABP7, CLEC12A, YPEL5, ADIPOQ, CPAP, CEP164, SLCO1B3-SLCO1B7, MRPL19, KRTAP19-5, NPM1, ALDH1A2, RHBDD1, MAT1A, PEX19, IFNAR2-IL10RB,
RPA3, DYTN, GORASP2, TCHHL1, ISCU, FOSL2, MALT1, SRSF8, THBS2, UPB1, MS4A5, UBXN2B, MSANTD5, KIR2DS4, IFITM3, DLGAP5, PCDHGA6, BNIP3L, TMEM212, ZNF99, SIRPA, TAF1B, SLC19A3, TRAT1, APOBEC1,
SFT2D2, PPID, RAC2, TRHR, RPS27, CLCA2, EML6, HADHB, KLRC4, CDIN1, G6PC3, OBI1, RAPGEF2, KRTAP13-1, COG3, AFG1L, ADH1A, BMERB1, INSL4, OR3A1, FBXO6, GPR158, PELI2, ANKAR, PPIP5K2,
PRPF18, TMEM74, GIN1, ACSF3, MPHOSPH8, MEI4, CERS6, TMEM184B, PRRC2B, OR6N2, SUN2, DNAL4, XIAP, NPL, SYT4, MPZL1, POU2AF2, OR2J2, MLANA, OR9H1, KRTAP4-1, CRIPT, FYB1, UBR1, DGKH,
YAP1, CXCL6, RHAG, TRIM60, DHX40, EFR3A, EPB41L5, EBPL, MARVELD2, THAP6, TMEM176A, FGF13, GGA2, QTRT1, RHNO1, PLPP6, AOPEP, CFAP161, TRPC6, HEMK2, DEFB134, NAMPT, TLE2, SCN8A, GRHL2,
MYO7B, TXLNA, CTXN3, SLFN14, PARP15, AURKC, KAT8, NFIA, CEP44, NUBPL, IFRD1, MRLN, OTOGL, ZNF766, SLC44A2, CACNB2, TAF6L, MAGEB17, OOSP4A, PBLD, OR2A42, KIT, PNPO, WDR64, NLGN3,
MEI1, PCDHGC3, PDSS1, ZNF543, TIGAR, CD19, OR51E2, OR51C1, F13B, ANXA9, NPIPA2, NPIPA3, GPR22, OR56B1, ANXA10, GSDMB, PTPRM, NXPE1, FAM174A, TAC4, NLRP5, LUC7L2, SAA4, CUZD1, WDR43,
HIPK3, ZSCAN26, PAICS, TGM3, WFDC6, OR52E4, ZNF263, ZG16, ACOT6, SAA2, BCL6, SH3BGRL, POTEF, HMGN5, CA14, GZMA, OXT, WWC1, COX10, TOM1, ZNF559-ZNF177, USP8, ZNF658, ACTR3B, CAMLG,
PCBP4, STT3A, NUP85, CCDC9, TRRAP, MAPK15, HLA-E, ZFYVE19, DHTKD1, SLC28A2, SLC3A1, ARHGEF15, CMTM7, MTMR14, PCCA, CEP85, KYAT1, PDYN, BIRC3, SEMA4F, PGBD2, PPME1, C2CD3, MOB4, OR4D6,
LCE1A, ZNF17, OSBP2, CYP4B1, GSTM2, MCTP2, COPB2, PKD1L3, GTF2E2, OR3A2, OR1R1, PNLIPRP1, LCE1D, RNF17, VXN, SPATA45, RDH13, GALM, NDST1, MIA, PRAMEF15, SSUH2, ZFC3H1, FKBP9, EEF1AKMT4-ECE2,
CERS2, TEX13D, GALNT1, MDM4, CORO1A, HORMAD2, ACP5, ATP5F1D, MAPK4, GASK1B, NANOG, CRBN, EAPP, CXCL9, AARSD1, KRT39, ZBED6, KRTAP27-1, ZC3H11A, CLDN4, TARBP2, TGFBR1, AADAC, SNX10, NREP,
ZNF485, OR6P1, CENPO, OR7E24

Link: https://ncbi.nlm.nih.gov/gene/51450
